Organism: Caenorhabditis elegans
Source: WormEnrichr library GO Biological Process GeneRIF Predicted zscore
Set type: genes predicted for the term from their co-expression with genes already linked to it

Genes (200):
adm-2, aex-3, ajm-1, alg-1, apa-2, apl-1, arrd-25, atf-2, atf-6, atgp-1, attf-4, B0198.3, bam-2, bicd-1, bug-1, C02B10.3, C05E11.3, C06B8.7, C09F5.1, C11E4.6, C17H11.6, C29H12.6, C35E7.4, ccb-1, ccep-290,
cdh-1, cdh-9, ceh-20, ceh-48, cfi-1, cgef-1, chd-7, chts-1, clc-6, crb-1, cst-1, ctbp-1, ctn-1, cutl-28, daf-19, daf-3, ddr-2, dep-1, dex-1, dip-2, dlg-1, dpy-21, dpy-23, dre-1, dyb-1,
dyf-19, dys-1, ebax-1, efn-2, egl-19, egl-30, ephx-1, eva-1, exc-7, F10G8.8, F11D5.1, F26F12.3, F28E10.1, F33G12.6, F38B6.6, F42C5.9, F43B10.1, F45E1.1, F46H5.4, F47G4.4, F52G3.1, F54E4.3, F57A8.1, fhod-1, fln-2,
fmi-1, fmil-1, frm-3, frm-5.1, ftt-2, gap-2, gei-13, gid-2, gogo-1, gpb-1, grdn-1, grk-1, hbl-1, his-71, hlb-1, hlh-30, hpk-1, hum-4, igcm-1, inx-1, jac-1, jip-1, jmjd-3.1, jnk-1, jph-1,
K09F5.6, kin-20, klc-2, kpc-1, ldb-1, let-526, lgl-1, lin-17, lin-59, lit-1, lrch-1, ltd-1, M02E1.1, mab-20, madd-2, magi-1, magu-2, max-1, mig-10, mig-15, mig-39, miz-1, myrf-2, nab-1, ncam-1,
ndrr-2, nhl-3, nlr-1, nrx-1, plx-2, pros-1, ptp-1, ptp-3, ptr-5, ptrn-1, R03H10.2, R04E5.8, rgl-1, rhgf-1, rhgf-2, rig-1, rig-3, rpm-1, rrc-1, sad-1, sax-3, scd-1, sdn-1, set-19, shn-1,
slo-1, sma-9, snf-1, spc-1, spv-1, stn-1, sup-12, sup-37, syd-1, syd-2, syg-1, syg-2, T14B1.1, T19C3.4, T28D6.4, tag-278, ten-1, tmc-2, toe-4, ttbk-7, ttyh-1, uig-1, unc-1, unc-129, unc-33,
unc-44, unc-5, unc-51, unc-53, unc-6, unc-70, unc-73, unc-83, vab-3, vav-1, W03G11.4, W06F12.2, W06H8.6, wrk-1, Y39G10AR.11, Y43F8C.3, Y54G2A.26, Y64G10A.7, Y67D8C.9, zag-1, ZC443.3, zfh-2, ZK265.7, ZK287.1, zoo-1

Gene list: clathrin-dependent endocytosis (GO:0072583)
